microRNA set: BTAF1
Species: Homo sapiens
Database: miEAA, NPInter mature

microRNAs (69):
hsa-miR-1184 hsa-miR-1204 hsa-miR-1205 hsa-miR-126-3p hsa-miR-1265 hsa-miR-1283 hsa-miR-1284 hsa-miR-137-3p hsa-miR-141-3p hsa-miR-144-3p hsa-miR-15b-5p hsa-miR-16-1-3p hsa-miR-16-2-3p hsa-miR-17-3p hsa-miR-183-3p hsa-miR-192-3p hsa-miR-200a-3p hsa-miR-200b-3p hsa-miR-203a-3p hsa-miR-2054 hsa-miR-219a-1-3p hsa-miR-223-3p hsa-miR-23b-3p hsa-miR-298 hsa-miR-300
hsa-miR-302a-3p hsa-miR-3144-3p hsa-miR-3163 hsa-miR-3171 hsa-miR-3189-3p hsa-miR-3194-5p hsa-miR-340-3p hsa-miR-34a-3p hsa-miR-34b-3p hsa-miR-369-3p hsa-miR-374a-3p hsa-miR-374b-3p hsa-miR-381-3p hsa-miR-410-3p hsa-miR-4282 hsa-miR-449b-3p hsa-miR-486-3p hsa-miR-491-3p hsa-miR-493-3p hsa-miR-495-3p hsa-miR-497-3p hsa-miR-499a-3p hsa-miR-505-3p hsa-miR-509-3-5p hsa-miR-509-3p
hsa-miR-520d-3p hsa-miR-524-3p hsa-miR-542-3p hsa-miR-545-3p hsa-miR-548d-3p hsa-miR-548n hsa-miR-548t-5p hsa-miR-548x-3p hsa-miR-556-3p hsa-miR-577 hsa-miR-589-3p hsa-miR-590-3p hsa-miR-633 hsa-miR-649 hsa-miR-655-3p hsa-miR-656-3p hsa-miR-675-3p hsa-miR-885-3p hsa-miR-944
